Gene set: TORCH syndrome
Species: Homo sapiens
Database: Enrichr library Rare Diseases AutoRIF Gene Lists
Set type: genes associated with a disease
Resource: https://amp.pharm.mssm.edu/geneshot/

Genes (30):
- HLA-C (major histocompatibility complex, class I, C)
- SBDS (SBDS ribosome maturation factor)
- FGR (FGR proto-oncogene, Src family tyrosine kinase)
- GJB3 (gap junction protein beta 3)
- HLA-G (major histocompatibility complex, class I, G)
- FAS (Fas cell surface death receptor)
- TTN (titin)
- CD40 (CD40 molecule)
- PTS (6-pyruvoyltetrahydropterin synthase)
- FLNA (filamin A)
- GJB2 (gap junction protein beta 2)
- TUBA1A (tubulin alpha 1a)
- SELL (selectin L)
- DKC1 (dyskerin pseudouridine synthase 1)
- OCLN (occludin)
- USP18 (ubiquitin specific peptidase 18)
- RNASEH2C (ribonuclease H2 subunit C)
- TREX1 (three prime repair exonuclease 1)
- COL4A1 (collagen type IV alpha 1 chain)
- HP (haptoglobin)
- COL4A2 (collagen type IV alpha 2 chain)
- C3 (complement C3)
- CD4 (CD4 molecule)
- SLC26A4 (solute carrier family 26 member 4)
- POMC (proopiomelanocortin)
- LTA (lymphotoxin alpha)
- JAM3 (junctional adhesion molecule 3)
- ARX (aristaless related homeobox)
- DCX (doublecortin)
- STAM (signal transducing adaptor molecule)
